Organism: Homo sapiens
Source: miEAA, miRTarBase mature

microRNAs (1):
hsa-miR-335-5p

microRNA set: GFAP
